Organism: Homo sapiens
Source: Probes & Drugs

Targets (9):
- ALDH1A1 (aldehyde dehydrogenase 1 family member A1): biochemical pActivity 4.55
- CASP3 (caspase 3): biochemical pActivity 4.63
- L3MBTL1 (L3MBTL histone methyl-lysine binding protein 1): biochemical pActivity 4.55
- POLB (DNA polymerase beta): biochemical pActivity 4.9
- RORC (RAR related orphan receptor C): biochemical pActivity 4.95
- SENP6 (SUMO specific peptidase 6): biochemical pActivity 4.89
- SENP7 (SUMO specific peptidase 7): biochemical pActivity 4.72
- SENP8 (SUMO peptidase family member, NEDD8 specific): biochemical pActivity 4.89
- TGR: biochemical pActivity 4.75

Compound: PD147998
